GO term: translational elongation
Species: Bos taurus
Database: Gene Ontology annotations
Description: The successive addition of amino acid residues to a nascent polypeptide chain during protein biosynthesis.
Identifier: GO:0006414
Synonyms: translation elongation
Parent terms: is a macromolecule biosynthetic process; part of translation
Child terms with annotated genes: cytoplasmic translational elongation (29); translational readthrough (6); mitochondrial translational elongation (6)
Aspect: biological process
Evidence codes: IBA biological aspect of ancestor; IDA direct assay; IEA electronic annotation; ISS sequence or structural similarity

Genes annotated directly (9):
- EEF1G (eukaryotic translation elongation factor 1 gamma): involved in, IEA; IBA
- TUFM (Tu translation elongation factor, mitochondrial): involved in, IDA PMID:9332382; IEA
- EEF1D (eukaryotic translation elongation factor 1 delta): involved in, IEA; IBA
- EEF1A2 (eukaryotic translation elongation factor 1 alpha 2): involved in, IEA; ISS; IBA
- EEF1A1 (eukaryotic translation elongation factor 1 alpha 1): involved in, IEA; ISS; IBA
- EEF1B2 (eukaryotic translation elongation factor 1 beta 2): involved in, IEA; IBA
- EIF5A (eukaryotic translation initiation factor 5A): involved in, IEA; ISS; IBA
- GTPBP1 (GTP binding protein 1): involved in, IBA
- EEF2 (eukaryotic translation elongation factor 2): involved in, ISS; IBA; IEA

Genes annotated directly: involved in, IEA (11):
- A0AAA9SDR5
- A0AAA9SZZ4
- EIF5A2 (eukaryotic translation initiation factor 5A2)
- TUT1 (terminal uridylyl transferase 1, U6 snRNA-specific)
- RPLP2 (ribosomal protein lateral stalk subunit P2)
- A0AAA9SJW2
- RPLP1 (ribosomal protein lateral stalk subunit P1)
- GFM1 (G elongation factor mitochondrial 1)
- F1MH76
- TSFM (Ts translation elongation factor, mitochondrial)
- A0AAA9TIT2

Further genes annotated to more specific terms (34):
SECISBP2L PTRH1 USP10 TRNT1 SKIC8 CDK5RAP3 TRIP4 LTN1 MRPL44 RNF14 SEPSECS UFSP2 SKIC3 UFL1 EEFSEC NEMF DDRGK1 RACK1 SECISBP2 MTRFR PELO SAYSD1 HBS1L MRPL58 ZNF598
ANKZF1 TCF25 ELAC1 RNF25 ASCC2 TRNAU1AP SARS1 KLHDC10 ASCC3
